Gene set: PMC9414743-NIHMS1797327-supplement-2.xlsx-DEGs-Cluster3 DN
Species: Homo sapiens
Database: Enrichr library Rummagene signatures
Study: PMC9414743
Set type: gene sets mined from supplementary tables of open-access papers
Resource: https://rummagene.com/

Labelled down (544):
COLEC12, PCDHB5, SRARP, TMPRSS2, PTPN20, STYK1, LPAR6, EPS8L1, ANKRD29, SNRPN, UGT2B10, ANK3, STARD3NL, MAOA, TNFRSF21, TESMIN, TMBIM1, CA12, PALMD, TMEFF2, RDH11, ALDH1A3, SIM2, SFT2D1, PWWP3B,
GSTA1, ARHGAP18, WWTR1, UGT2B4, CHRNA2, PLA1A, SEMA4G, SERINC5, TMC6, SERP2, AFMID, LPAR3, FOLH1, FOLH1B, ACY1, BST2, ACP3, PDLIM5, PACSIN3, RNF43, RGS11, POLD4, IL1R2, PTPN14, GGTLC1,
SERPINI1, ITGB5, KIF7, TNFRSF10D, PTPRS, CD81, TMEM64, BCAS1, TBX1, AKR1C1, UGT2B17, CABCOCO1, PXMP4, CYP4F12, PTGER4, AMACR, PLA2G4A, REEP6, PRRG1, LAMA3, LTBP1, ARHGAP28, NUDT2, CYB5R2, RFLNA,
PLA2G4F, FAM3D, N4BP2L2, GNMT, LUM, RPS4X, INAVA, PLPP1, RPL39L, TMCO4, IL6R, HOXA13, KBTBD11, DLX1, KIF1C, CCDC102A, COL27A1, F2R, CHPT1, RFPL4AL1, CREG1, NUPR1, DOCK8, SMOX, EPDR1,
PRKAG2, CYBRD1, YAP1, CRYM, EDN1, P4HA1, GALNT7, ITGA5, RORB, GATA2, TNFSF10, CCT6B, APRT, TTLL12, PGC, PPM1K, HPN, NME3, TM7SF2, RGS1, PSCA, MSMB, STEAP2, DAB2, CFAP69,
SERPINA1, TRPS1, CITED4, MMP10, COMT, PDZK1IP1, ITGA1, WNK4, RFPL2, B3GNT3, ARHGEF26, HERC6, MMP7, P3H2, SMO, TACSTD2, CLDN8, TMEM144, LPCAT3, BLVRA, TUT7, TLCD1, HOMER2, IDH1, STEAP1B,
STEAP4, VSTM2L, ASAP3, IRS1, RFPL3, SSTR1, SFXN2, AKAP7, THBS1, EMB, PLPP5, BCHE, AGR2, CYRIA, RPS14, KLF9, AHNAK, GLIPR2, COBLL1, ADAP2, SLC27A5, FOXA1, CGREF1, IL4R, NUDT8,
SORD, RAMP1, VAV3, CRISP2, CD109, GSTA2, SLC12A2, SLC26A3, CRYL1, SLC40A1, TCEA3, ALDH18A1, PLEKHH1, TPD52L1, GPNMB, CYP4F11, TBX3, KLK1, FAM162A, PEBP4, ZBTB16, FKBP11, AMD1, EML1, SAMD4A,
CDK6, UGT2B15, GPR160, RAB24, SPDEF, NQO2, RNASET2, ARHGEF5, CYP2U1, PDE9A, PBLD, ALDH6A1, COL9A3, IL1R1, VIPR1, PCSK6, GGTLC2, BLVRB, ADAMTS3, OAF, SHLD2, MESP1, CYB561, CTSH, VAV1,
UGT2B28, PPFIBP1, TMEM192, ITPR1, ALDOC, SQOR, CRISP3, SOCS2, REST, GAL, SLC27A1, SIAE, ABHD1, CNGA1, NEDD9, ITGB4, CEBPA, HERC3, TNFRSF10A, ACSS2, TRIB1, METRN, SLC39A8, AMTN, ADRB1,
CAMKK2, PNPLA7, IQGAP2, LAMA1, EMP1, ACADSB, ETHE1, RAB3D, RB1, EPHA1, SLC25A37, GLUD2, SYNGR2, F5, SGMS1, LAD1, FGFRL1, ADRB2, CCND1, ODAM, TRPV6, MYBPC1, LATS2, BMPR1B, GUCY1A1,
ACSM1, ACSL1, NLRP7, FBXO6, AQP3, CXCL16, NFIX, TRAM1L1, GADD45B, EGF, EPHX2, RGS2, SLC10A7, CNTN3, ACSL3, AKAP12, PDGFA, TGIF2, PLTP, TNFRSF10C, SLC23A1, GGTLC3, DNAH8, FXYD3, FAM241A,
SLC30A4, STAP2, NIPAL2, EHF, AR, ABCC4, KRT19, SEMA3C, GNPNAT1, IFITM3, TP53INP1, NOTCH2, MLEC, RHOD, ERGIC1, COL4A5, COL6A1, TMCC3, DCXR, CYP4F2, CHCHD10, FASN, UGT2B7, SYPL1, SLC35F2,
CRACR2B, LRRK1, PIP, BICDL2, GLI3, FSTL1, PDCD4, PHLDB3, PRLR, SH3RF1, ALOX15B, NME4, NLRP2, ANG, DDIT4L, IVD, MGP, IMMP2L, CSGALNACT1, OSMR, CFAP263, TRPM4, STEAP1, ATP2C2, PLD6,
ENDOD1, GSTA5, ZG16B, HMGCS2, LACTB, ARHGEF37, NAP1L2, MCCC2, RILPL2, SPON2, EPN3, THRB, IRX4, FAH, PAG1, KLF15, PTGS2, SLC25A43, IL1RAPL1, SH2D4A, CREB3L4, ANKRD37, MLPH, HOXB13, RNF125,
NUDT10, TSPAN33, RNF144B, UPK3A, SGSH, FOXL2, ST6GALNAC1, LTBR, SERHL2, GUCY1B1, KLK5, DUSP1, DHRS3, PMEPA1, PTEN, SV2C, TPM4, HPGD, CLIP4, RFPL4A, RPL13, CAB39L, NUDT11, MALT1, CIB1,
SLC12A8, USP9Y, NRIP1, CTH, UGT2B11, PERM1, SLC2A10, ERP27, LRRC8E, HGD, VASN, ZCCHC24, BCAT1, NKX3-1, ITM2B, ARHGDIB, GMPR, AKR1C4, ANKRD22, PSTPIP2, EIF2AK4, IMPDH1, PXDN, HSBP1L1, CYP1B1,
H2AJ, NEDD4L, SEMA4A, KCNN2, GSTT1, NDN, KDELR3, GPR157, SLC25A27, SLC7A8, CCN1, OSBPL5, ANGPTL4, TUB, COX7B2, ETFDH, SLC6A8, GGT1, PLEKHN1, TGM2, CFD, ADAM2, GRTP1, DSC3, GRHL2,
BAIAP2, ARHGAP6, ABCC1, MPV17L, TBXAS1, PRR16, PLA2G2A, RAB27B, SLCO2A1, KLK4, ENOX1, H2AC7, CALD1, RADIL, DPP4, SPESP1, PDZD2, RANBP3L, F3, ORAI3, KRTCAP3, GGT3P, SLC26A4, CATSPERB, ARHGAP42,
SNURF, CPNE4, TMEM141, DHRS2, RHOV, RNF135, MIPEP, NAAA, GCAT, AASS, RGS10, AKR1C3, RFX6, F2RL1, EFNA4, OAS2, VSIG10L, ELL2, SAMD5, ARRDC4, GGT2P, RWDD2A, PTPN13, SERPINB6, IL20RA,
GDF15, SERHL, ENPP3, MPZL2, AGTR1, FKBP5, CYP39A1, CWH43, GHR, MSX2, CBLC, GSTA3, ATP10A, PLA2G7, BANK1, AGTRAP, AK5, ARID5B, PKP1, L3MBTL3, EDA, DNASE2B, WIF1, AKR1C2, TNFRSF10B,
CROT, GSR, ZNF217, ANO7, SLC9A2, IFITM2, NUDT4, SLC1A1, CDH3, SPINK1, GNG7, CUX2, DNAJC15, ACSM3, ACACA, GLUD1, RFPL1, SLC1A3, PLIN3
